insulin receptor signaling pathway
Bos taurus, Gene Ontology annotations

The series of molecular signals generated as a consequence of the insulin receptor binding to insulin.

Identifier: GO:0008286
Synonyms: insulin receptor signalling pathway
Parent terms: is a cell surface receptor protein tyrosine kinase signaling pathway; part of cellular response to insulin stimulus
Aspect: biological process
Evidence codes: IBA biological aspect of ancestor; IEA electronic annotation; IMP mutant phenotype; ISS sequence or structural similarity

Genes annotated directly (6):
- BCAR3 (BCAR3 adaptor protein, NSP family member): involved in, IEA; ISS; IBA
- CAV2 (caveolin 2): involved in, IBA; IEA
- GPLD1 (glycosylphosphatidylinositol specific phospholipase D1): involved in, IBA; IEA; ISS
- IRS1 (insulin receptor substrate 1): involved in, IEA; IBA
- PIK3R1 (phosphoinositide-3-kinase regulatory subunit 1): involved in, IMP PMID:8052599; ISS; IBA
- PIK3R2 (phosphoinositide-3-kinase regulatory subunit 2): involved in, IEA; IBA

Genes annotated directly: involved in, IBA (9):
SOCS7 GSK3A FOXO1 INSRR GRB14 PIK3R3 AKT2 IGF1R SHC1

Genes annotated directly: involved in, IEA (18):
- AKT1 (AKT serine/threonine kinase 1)
- C2CD5 (C2 calcium dependent domain containing 5)
- RAF1 (Raf-1 proto-oncogene, serine/threonine kinase)
- NDEL1 (nudE neurodevelopment protein 1 like 1)
- IRS4 (insulin receptor substrate 4)
- MTCL2 (microtubule crosslinking factor 2)
- PIK3CA (phosphatidylinositol-4,5-bisphosphate 3-kinase catalytic subunit alpha)
- IGF1 (insulin like growth factor 1)
- GSK3B (glycogen synthase kinase 3 beta)
- FOXC2 (forkhead box C2)
- INSR (insulin receptor)
- IRS2 (insulin receptor substrate 2)
- PDPK1 (3-phosphoinositide dependent protein kinase 1)
- PDK2 (pyruvate dehydrogenase kinase 2)
- FER (FER tyrosine kinase)
- GRB2 (growth factor receptor bound protein 2)
- HRAS (HRas proto-oncogene, GTPase)
- MAPK3 (mitogen-activated protein kinase 3)

Shown not to apply (1):
- GRB7 (growth factor receptor bound protein 7): involved in, IBA
